# tricuspid valve atresia

Organism: Mus musculus (genes given as human orthologs)
Source: Harmonizome dataset MPO Gene-Phenotype Associations
Set type: phenotype
Association: gene-phenotype associations from phenotyping studies of knockout mice
Measurement: association by various assays depending on phenotype

congenital closure of the tricuspid valve (Mammalian Phenotype Ontology, MP_0006123)

Genes (7):
ZFPM2, LEFTY1, MMP21, LEFTY2, HEY2, SMAD6, CC2D2A

Link: http://www.informatics.jax.org/searches/Phat.cgi?id=MP:0006123
